Compound: PD119751
Species: Homo sapiens
Database: Probes & Drugs

Targets (4):
- TGM3 (transglutaminase 3): covalent
- TGM2 (transglutaminase 2): covalent; biochemical pActivity 4.69; cellular pActivity 4.69
- TGM1 (transglutaminase 1): biochemical pActivity 4.6
- F13A1 (coagulation factor XIII A chain): covalent; biochemical pActivity 6.11
